cellular response to hormone stimulus
Bos taurus, Gene Ontology annotations

Any process that results in a change in state or activity of a cell (in terms of movement, secretion, enzyme production, gene expression, etc.) as a result of a hormone stimulus.

Identifier: GO:0032870
Parent terms: is a response to hormone; is a cellular response to chemical stimulus; is a cellular response to endogenous stimulus
Child terms with annotated genes: hormone-mediated signaling pathway (74); cellular response to leptin stimulus (10); cellular response to gonadotropin stimulus (8); cellular response to parathyroid hormone stimulus (2); cellular response to peptide hormone stimulus (118); cellular response to prostaglandin stimulus (6); cellular response to steroid hormone stimulus (59); cellular response to estrogen stimulus (12); cellular response to thyroid hormone stimulus (2)
Aspect: biological process
Evidence codes: IBA biological aspect of ancestor; IEA electronic annotation; ISS sequence or structural similarity

Genes annotated directly (1):
- UCP1 (uncoupling protein 1): involved in, IEA; ISS

Genes annotated directly: involved in, IEA (9):
ADRA2A, CRHR1, GHR, GHSR, INPP5K, LHCGR, PPARG, STAT3, STAT5B

Genes annotated directly: involved in, IBA (16):
AVPR1B NPFFR2 NCOA2 AVPR2 PROKR1 QRFPR NCOA1 OXTR NPFFR1 PROKR2 GNRHR HCRTR1 NCOA3 HCRTR2 GPR22 AVPR1A

Further genes annotated to more specific terms (216):
A0AAF6YHR7, A0AAF6ZDH4, A1BG, ABHD2, ACE, ACTN2, ACTN4, ADIPOQ, ADIPOR2, AGRP, AGT, AGTR1, AGTR2, AGTRAP, AHCYL1, AKT1, AKT2, ANXA1, APPL2, AQP1, AR, ASIP, ATP1A2, BBS2, BBS4,
BCAR3, BCAS3, BGLAP, C16H1orf116, C2CD5, CA2, CAMK2A, CASP9, CAV2, CCDC62, CDK12, CLDN18, CPEB2, CSF2RA, CSNK2B, CTSS, CYP11A1, CYP11B1, DAXX, DDX17, DDX5, DNAJA1, EDN1, EDNRA, EPRS1,
ESR1, ESR2, ESRRA, ESRRB, ESRRG, F1MU47, FER, FOXC2, FOXO1, FSHR, GCG, GCGR, GH1, GLP1R, GLP2R, GNAQ, GNAS, GNB1, GNG2, GOT1, GPER1, GPLD1, GPR173, GRB14, GRB2,
GSK3A, GSK3B, HDAC9, HNF4G, HRAS, IGF1, IGF1R, IL23R, INHBB, INS, INSIG1, INSIG2, INSR, INSRR, IRS1, IRS2, IRS4, JAK1, JAK2, JAK3, KAT2B, KDM4C, KLF9, LATS1, LATS2,
LEP, LEPR, LOC787628, LPIN3, MAPK3, MAPKAP1, MAS1, MED1, MEF2C, MGARP, MIR493, MKKS, MTCL2, MTOR, NDEL1, NEDD4, NEUROD1, NKX3-1, NOTCH1, NR1D1, NR1D2, NR1H3, NR3C1, NR4A1, NR4A2,
NR4A3, NR5A1, NR5A2, NSMF, OCSTAMP, OR51E2, OTOP1, PARK7, PCK1, PCK2, PDE3A, PDK2, PDPK1, PGR, PID1, PIK3CA, PIK3R1, PIK3R2, PIK3R3, POU4F2, PRKACA, PRKAR1A, PRKCD, PRKCI, PRLR,
PTF1A, PTGER2, PTGER4, PTGFR, RAB13, RAB31, RAB8A, RAF1, RARA, RARB, RARG, RB1, RBFOX2, RELA, RPS6KB1, RWDD1, RXFP2, RXRA, RXRB, RXRG, SERPINB9, SFR1, SHC1, SIRT1, SLC25A33,
SLC27A1, SLC2A4, SLC30A10, SLC39A14, SLC5A5, SNW1, SOCS7, SOST, SRC, SST, SSTR1, SSTR2, SSTR3, SSTR5, STAT5A, STAT6, SYAP1, TBC1D4, TFPI, THRB, TMF1, TMSB4, TRH, TRIB3, TRIM24,
TRIP4, TSHR, TYK2, UBE2L3, UBE3A, URI1, USF1, VDR, VPS54, WBP2, WT1, XBP1, YWHAH, ZDHHC7, ZFP36, ZFP36L2
